NFE2L2 (NFE2 like bZIP transcription factor 2) (part 3 of 6)
Homo sapiens, UniBind robust binding sites

Method: ChIP-seq peaks with a well-placed motif match, within 1000 bases of a transcription start site; from most of the collection's experiments

Genes with a site, most supported first, continued:
EEF1B2, FASTKD2, MDH1B, CCNYL1, FZD5, PLEKHM3, ENSG00000232970, RPL37A, RPL37A-DT, PNKD, USP37, CNOT9, RETREG2, ANKZF1, ATG9A, PTPRN, DNPEP, SPEG, INHA, AC009955.2, WDFY1, ENSG00000286239, CUL3, AC062015.1, MFF,
MFF-DT, TM4SF20, AGFG1, MIR5703, TRIP12, FBXO36, LINC01907, NUCLEOLIN, PTMA, PDE6D, GIGYF2, HJURP, AC012076.1, AC016999.1, HDAC4, HDAC4-AS1, NDUFA10, DUSP28, GPR35, STK25, ENSG00000289555, AL034548.1, ZCCHC3, SOX12, TRIB3,
RAD21L1, SNPH, PDYN-AS1, ENSG00000256566, LZTS3, ENSG00000289183, DDRGK1, CDC25B, CENPB, AP5S1, PANK2, ENSG00000229539, RNF24, SMOX, PRNP, AL133396.2, AL121890.5, TMEM230, CHGB, CRLS1, MCM8-AS1, AL354824.1, MKKS, AL158042.1, ENSG00000289572,
SNRPB2, AL034428.1, RRBP1, SNX5, MGME1, DZANK1, POLR3F, SEC23B, DTD1, LINC00652, LCDR, CFAP61, CRNKL1, RALGAPA2, KIZ, ENSG00000279164, NXT1, ENSG00000234832, GZF1, APMAP, AL035661.2, ENSG00000279322, PYGB, ZNF337, ENSG00000226465,
HM13, MCTS2, ENSG00000289875, MIR3193, BCL2L1, XKR7, KIF3B, ENSG00000287850, NOL4L, CBFA2T2, PXMP4, CHMP4B, MAP1LC3A, PIGU, NCOA6, TRPC4AP, LOC124900460, UQCC1, CPNE1, RBM12, RBM39, ENSG00000289872, PHF20, EPB41L1, TGIF2-RAB5IF,
DSN1, SRC, TTI1, RPRD1B, ACTR5, TOP1, PLCG1, PLCG1-AS1, ENSG00000232493, CHD6, IFT52, Z98752.4, AL035447.1, TOMM34, SDC4, DNTTIP1, WFDC3, TNNC2, ZSWIM1, ZNF335, ENSG00000234967, AL035106.1, ARFGEF2, DDX27, B4GALT5,
UBE2V1, PEDS1-UBE2V1, PEDS1, PELATON, LINC01271, PTPN1, RN7SL672P, RIPOR3, ADNP-AS1, DPM1, MOCS3, NFATC2, ZFP64, ZNF217, AURKA, CSTF1, CASS4, RAE1, GNAS, CTSZ, ATP5F1E, ENSG00000289837, LOC105372703, LSM14B, ENSG00000289236,
PSMA7, SS18L1, LAMA5-AS1, RPS21, RPS21-DT, CABLES2, SLCO4A1, MRGBP, DIDO1, ENSG00000272259, RTEL1-TNFRSF6B, ARFRP1, ZGPAT, ENSG00000273154, TPD52L2, ENSG00000290226, PCMTD2, ADAMTS1, LINC01697, CCT8, GRIK1-AS3, AP000254.2, IFNAR1, ENSG00000289238, DONSON,
ENSG00000288711, LINC01426, ENSG00000159216, RNU6-992P, ENSG00000230212, CBR3, CLDN14-AS1, ENSG00000289221, TTC3, PIGP, AP001432.1, DYRK1A, ENSG00000289445, PSMG1, BRWD1, ENSG00000255568, GET1, GET1-SH3BGR, MX2, ZNF295-AS1, WDR4, PDXK, CSTB, TRAPPC10, ITGB2,
ADARB1, SSR4P1, POFUT2, ENSG00000223768, BX322557.2, ENSG00000288842, ENSG00000289448, LSS, MCM3AP, YBEY, PCNT, DGCR2, AC004471.1, MRPL40, COMT, RANBP1, TRMT2A, KLHL22, MED15, LZTR1, AC002470.1, P2RX6, ENSG00000284130, LRRC74B, ENSG00000206145,
ENSG00000290799, UBE2L3, LOC107985532, MIR301B, RNA5SP493, ENSG00000289564, MAPK1, ENSG00000253823, RAB36, LOC124900476, SMARCB1, MIF, GUCD1, SNRPD3, GGT1, CRYBB2P1, GAS2L1, NEFH, AC000035.1, NF2, LOC105372988, MORC2, TUG1, RNF185, MIR3928,
EIF4ENIF1, AL096701.4, ENSG00000230866, RTCB, FBXO7, RBFOX2, Z82215.1, AL022313.4, GGA1, H1-0, ANKRD54, MIR658, MICALL1, POLR2F, C22orf23, POLR2F-AS1, MAFF, CSNK1E, ENSG00000291015, KDELR3, JOSD1, GTPBP1, SUN2, CBX6, RPL3,
SNORD43, ATF4, TNRC6B, ST13, XPNPEP3, ENSG00000235513, RANGAP1, ACO2, TOB2, ENSG00000289841, SREBF2, AL021878.2, TTLL12, SAMM50, UPK3A, ENSG00000197182, GTSE1, GTSE1-DT, LOC124905143, PIM3, MIR6821, MAPK12, MAPK11, SETMAR, ENSG00000144455,
ITPR1, EDEM1, AC026202.2, AC026202.3, OXTR, OGG1, RPUSD3, JAGN1, PRRT3-AS1, AC018809.2, BRK1, VHL, RPL13AP27, TSEN2, TMEM43, XPC, LSM3, SLC6A6, ENSG00000235629, CCDC174, HACL1, BTD, ANKRD28, DPH3, OXNAD1,
TBC1D5, LOC105376975, RAB5A, EFHB, RPL15, OSBPL10, ZNF860, GPD1L, CMTM8, AC097639.1, ENSG00000223899, CRTAP, PDCD6IP, PDCD6IP-DT, OXSR1, ACVR2B, ACVR2B-AS1, EXOG, GORASP1, TTC21A, RPL14, ZNF621, CTNNB1, LOC124906232, ANO10,
ENSG00000186448, LARS2, ENSG00000232455, SACM1L, ENSG00000230530, LZTFL1, CCR3, LINC02009, ALS2CL, PTPN23, PTPN23-DT, SMARCC1, RPS27P30, CDC25A, NME6, ENSG00000289043, SHISA5, PFKFB4, ENSG00000228350, P4HTM, LOC124909376, QARS1, KLHDC8B, RHOA, TCTA,
ENSG00000290318, RBM6, HYAL3, NAA80, NPRL2, CYB561D2, ENSG00000272104, PARP3, RRP9, ABHD14B, ACY1, WDR82, PHF7, BAP1, SELENOK, ENSG00000289063, APPL1, HESX1, PXK, CFAP20DC, ENSG00000243295, FOXP1, AC134508.2, CHMP2B, CGGBP1,
C3orf38, CLDND1, CLDND1-AS1, ENSG00000184220, LNP1, TMEM45A, TRMT10C, CEP97, CIP2A, DZIP3, ABHD10, RMP64, NEPRO-AS1, NAA50, ATP6V1A, QTRT2, CCDC191, AC026341.1, ENSG00000288896, AC092468.1, ARHGAP31-AS1, TIMMDC1, ENSG00000272662, ADPRH, ENSG00000272967,
RABL3, GTF2E1, EAF2, IQCB1, FAM162A, MIX23, KPNA1, LOC107984000, SLC49A4, HACD2, ENSG00000239523, TPRA1, SEC61A1, RNU2-37P, RUVBL1-AS1, GATA2, RAB7A, CNBP, LOC105374101, ENSG00000289351, MBD4, IFT122, TMCC1-DT, ENSG00000289118, CPNE4,
DNAJC13, ANAPC13, CEP63, ENSG00000288700, STAG1, STAG1-DT, AC096992.2, NCK1, NCK1-DT, DBR1, CEP70, FAIM, FOXL2, FOXL2NB, SLC25A36, RNF7, ENSG00000285558, ATP1B3, GK5, ENSG00000279320, HPS3, TM4SF1, TM4SF1-AS1, PFN2, LINC01998,
TSC22D2, MBNL1, MBNL1-AS1, P2RY1, RAP2B, AC117394.2, ENSG00000290079, PLCH1, SLC33A1, ENSG00000284952, LOC105374174, LEKR1, LINC02029, LINC00881, ENSG00000289409, RSRC1, MFSD1, AC080013.5, IL12A, PPM1L, ENSG00000260572, RPL23AP42, GOLIM4, AC069243.1, SKIL,
TNIK, ENSG00000279673, PLD1, ECT2, LOC105374235, ZNF639, ACTL6A, MCCC1, ABCC5, EIF2B5, ENSG00000272721, AP2M1, PSMD2, MAP3K13, TMEM41A, TMEM41A-DT, DNAJB11, TBCCD1, EIF4A2, AC112907.3, RPL39L, CCDC50, MB21D2, LINC02026, ENSG00000271483,
LSG1, ACAP2, PPP1R2, AC069213.1, FBXO45, WDR53, ENSG00000232065, NCBP2, NCBP2AS2, ENSG00000291192, ZNF718, AC139887.1, PCGF3-AS1, ENSG00000273179, LETM1, NELFA, ZFYVE28, CFAP99, ADD1, NOP14, GRK4, LRPAP1, STK32B, MRFAP1, MRFAP1L2,
LINC02482, ENSG00000287331, TRMT44, WDR1, ENSG00000289865, CPEB2, AC104656.1, NCAPG, DCAF16, PI4K2B, SEPSECS, ENSG00000281501, SMIM20, RBPJ, LIAS, RPL9, RNU7-11P, UBE2K, N4BP2, ENSG00000205794, LINC02265, RPL37P14, AC097451.1, TEC, OCIAD1,
AASDH, ENSG00000269921, ENSG00000249985, RUFY3, AC009570.1, MOB1B, MOB1B-AS1, DCK, ANKRD17, G3BP2, CCNG2, CFAP299, HNRNPDL, ENOPH1, SEC31A, WDFY3, MAPK10, C4orf36, ENSG00000284968, HERC6, PYURF, PIGY, PIGY-DT, HERC3, FAM13A,
AC104785.1, SMARCAD1, SMARCAD1-DT, EIF4E, METAP1, H2AZ1, ENSG00000245322, DDIT4L, DDIT4L-AS1, ENSG00000246560, TET2, PPA2, PAPSS1, HADH, CASP6, EGF, ENSG00000243280, ENSG00000291201, SEC24D, USP53, ENSG00000178636, EXOSC9, FGF2, AFG2A, NUDT6,
ANKRD50, PLK4, LARP1B, LOC101927259, NOCT, ELF2, GAB1, SMARCA5, AC092435.3, NR3C2, LRBA, RN7SKP35, GATB, ENSG00000288637, TMEM144, PPID, MIR3688-1, MIR3688-2, MSMO1, NEK1, SAP30, SAP30-DT, SPCS3, SPCS3-AS1, ENSG00000289149,
LINC01098, DCTD, CENPU, ACSL1, ENSG00000286256, LRP2BP, ANKRD37, ENSG00000249539, FRG1, FRG1-DT, SDHA, CCDC127, ENSG00000286001, BRD9, TRIP13, AC122719.3, AC116351.2, ICE1, ICE1-DT, TENT4A, ENSG00000279450, ANKRD33B, DAP, DAP-DT, RETREG1,
RNA5SP180, RNU6-1003P, LINC02223, GOLPH3, ENSG00000272086, MTMR12, SUB1, AMACR, ENSG00000289791, RAI14, RAD1, BRIX1, SPEF2, NUP155, AC008964.1, DAB2, ENSG00000289699, RPL37, ENSG00000286656, ENSG00000289206, AC008875.1, ANXA2R, ANXA2R-AS1, TMEM267, AC114956.3,
PAIP1, HSPB3, SNX18, MCIDAS, MTREX, DHX29, IL6ST, IL6ST-DT, GPBP1, ENSG00000289152, PDE4D, DEPDC1B, ENSG00000287434, SREK1, AC025442.1, ENSG00000248846, MAST4, PIK3R1, ENSG00000248884, SLC30A5, CENPH, ENSG00000280187, CCDC125, MRPS27, HEXB,
HMGCR, AC008897.2, IQGAP2, SCAMP1, SCAMP1-AS1, SERINC5, ENSG00000288741, ZFYVE16, ENSG00000289317, ATG10, CCNH, ENSG00000285190, ADGRV1, ARRDC3-AS1, MIR2277, ENSG00000287180, ARB2A, ARB2A-DT, SLF1, KIAA0825, AC025766.1, GLRX, FABP5P5, CAST, AC009126.1,
ENSG00000251513, RGMB, AC008522.1, ST8SIA4, ENSG00000289912, PAM, MACIR, PJA2, NREP, DCP2, MCC, TRIM36, PGGT1B, AC008494.3, TICAM2, ENSG00000249249, ATG12, AP3S1, DTWD2, DMXL1, ENSG00000249494, ZNF474, ENSG00000247311, SNX2, CEP120,
CSNK1G3, ENSG00000288766, PHAX, MARCHF3, ISOC1, HINT1, P4HA2, LINC02863, IRF1, RAD50, AC005355.1, JADE2, SAR1B, CAMLG, DDX46, C5orf24, PCBD2, ENSG00000279799, VTRNA2-1, Vault-3, PKD2L2, ENSG00000250159, RNU6-1148P, ETF1, ENSG00000289155,
CTNNA1, ENSG00000280987, SNHG4, MATR3, AC008667.4, PURA, EIF4EBP3, TMCO6, HARS2, HARS1, AC005618.1, ENSG00000228737, DELE1, GNPDA1, NDFIP1, SPRY4, LINC01844, ARHGAP26, NR3C1, YIPF5, KCTD16, TCERG1, SH3TC2, MIR584, SH3TC2-DT,
GRPEL2, ENSG00000285736, PPARGC1B, TNIP1, ANXA6, AC008641.1, ATOX1, MFAP3, FAM114A2, GALNT10, CNOT8, FAXDC2, AC010476.2, HAVCR2, MED7, LSM11, CLINT1, TTC1, HMMR, NUDCD2, ENSG00000253978, RARS1, PANK3, MIR3912, AC008429.3,
RPL26L1, RPL26L1-AS1, BOD1, CPEB4, NOP16, HIGD2A, CLTB, RNF44, ZNF346, GRK6, ENSG00000248996, DDX41, FAM193B, ENSG00000272459, RMND5B, NHP2, ENSG00000289726, PHYKPL, ZFP2, RNF130, MGAT1, LINC00847, HEIH, ZFP62, LINC01962,
ENSG00000250222, GMDS, GMDS-DT, LINC01600, LINC02521, LINC01011, NQO2, NQO2-AS1, TUBB2B, TGILR, LYRM4-AS1, SSR1, BLOC1S5, BLOC1S5-TXNDC5, TFAP2A-AS2, TFAP2A, GFOD1, RANBP9, MCUR1, JARID2, ENSG00000271888, DTNBP1, ID4, ENSG00000227803, MBOAT1,
ENSG00000289981, LOC105374971, ALDH5A1, H3C1, H3C2, H1-4, ENSG00000291338, H4C4, H3C4, H2BC8, H2AC8, H1-3, H2BC9, H3C7, HCG11, ABT1, H3C10, ENSG00000289467, ENSG00000290051, ENSG00000224157, ENSG00000204709, GABBR1, PPP1R11, TRIM26, HLA-E,
PRR3, C6orf136, DHX16, FLOT1, ENSG00000272273, DDR1, ENSG00000222895, HCG27, AL662844.4, NFKBIL1, ATP6V1G2, GPANK1, ABHD16A, HSPA1B, ENSG00000289829, NEU1, C2, ZBTB12, AL645941.3, HSD17B8, RGL2, TAPBP, PHF1, CUTA, ENSG00000288879,
HMGA1, RPS10, RPS10-NUDT3, BLTP3A, TAF11, RPL10A, MAPK14, ENSG00000246982, SRSF3, C6orf89, CMTR1, CCDC167, ZFAND3-DT, OARD1, NFYA, BYSL, MED20, ENSG00000288721, UBR2, CNPY3, ENSG00000287825, KLHDC3, MEA1, PTK7, MAD2L1BP,
VEGFA, AL136131.3, ENSG00000231881, SLC29A1, SUPT3H, CYP39A1, SLC25A27, TNFRSF21, EFHC1, TMEM14A, LOC128092246, TINAG, BAG2, ENSG00000226803, RAB23, ENSG00000233859, B3GAT2, AL096709.1, RNU4-66P, EEF1A1, SLC17A5, CD109, CD109-AS1, COX7A2, SENP6,
PHIP, AL356776.2, CYB5R4, TBX18, SYNCRIP, ENSG00000271793, SLC35A1, PNRC1, PNRC1-DT, MAP3K7, HACE1, ENSG00000271099, SEC63, OSTM1, FOXO3, SESN1, CDK19, REV3L, TRAF3IP2-AS1, FYN, NUS1, ENSG00000289372, MAN1A1, AL078600.1, SMLR1,
ENSG00000288977, ENSG00000289262, AL355881.1, ENSG00000290029, HBS1L, LOC124901405, AHI1, AHI1-DT, MTFR2, BCLAF1, MAP3K5, RPL7AP37, LOC102723690, LOC100129844, VTA1, NMBR, FUCA2, ENSG00000257065, LTV1, AL138916.1, PPIL4, LATS1, LOC645967, ULBP2, SCAF8,
TMEM242, ENSG00000271040, ZDHHC14, AL117344.2, SYNJ2, EZR, EZR-AS1, LINC02901, RSPH3, TAGAP-AS1, WTAP, MAP3K4, MAP3K4-AS1, MPC1, ENSG00000261420, RPS6KA2, AFDN, AL135910.1, PHF10, AL354892.1, AL354892.2, ERMARD, DYNLT2, FAM120B, LINC03014,
LINC03015, PDGFA, SUN1, GET4, CHLSN, INTS1, PSMG3, PSMG3-AS1, MAD1L1, SNX8, IQCE, AC072054.1, FOXK1, RNF216P1, ENSG00000188365, AC093620.1, ACTB, RNF216, CYTH3, DAGLB, INTS15, RPA3, UMAD1, ENSG00000283549, GLCCI1,
COXFA4, AC007029.1, PHF14, ETV1, CRPPA, BZW2, SP4, ENSG00000290069, SNHG26, MALSU1, CCDC126, OSBPL3, CBX3, HNRNPA2B1, LINC02981, HOXA1, HOTAIRM1, ENSG00000276528, ENSG00000253552, HOXA5, CREB5, FKBP14, ZNRF2, MINDY4, AC018637.1,
LSM5, FKBP9, ANLN, TRG-AS1, YAE1-DT, YAE1, ENSG00000188185, CDK13, ENSG00000259826, ENSG00000290065, UBE2D4, MIR6838, POLD2, DDX56, ZMIZ2, CCM2, SEPTIN7P2, ENSG00000291208, AC023669.1, GRB10, ENSG00000280890, LANCL2, MRPS17, CCT6A, PSPH,
ZNF680, CCT6P1, LINC03006, CCT6A2P, LINC00174, LINC03011, KCTD7, ENSG00000284461, RABGEF1, AC027644.3, TMEM248, TYW1B, NSUN5, ELN, LIMK1, EIF4H, CLIP2, RCC1L, CCL26, MAGI2-AS3, DMTF1, DMTF1-AS1, DBF4, SLC25A40, FZD1,
CYP51A1, CYP51A1-AS1, PEX1, RBM48, CDK6, COL1A2, DYNC1I1, SEM1, ASNS, CCZ1P1, ENSG00000284707, TECPR1, TRRAP, SMURF1, PDAP1, BUD31, ZNF394, ZBED8L, TRIM4, ZKSCAN1, COPS6, MCM7, AP4M1, TRAPPC14, ZCWPW1,
MEPCE, PPP1R35, PPP1R35-AS1, TSC22D4, LRCH4, FBXO24, MOSPD3, AP1S1, ZNHIT1, IFT22, PRKRIP1, ALKBH4, LRWD1, PSMC2, ENSG00000235354, ORC5, PUS7, SYPL1, NAMPT-AS1, CCDC71L, CBLL1, CBLL1-AS1, ENSG00000226965, IMMP2L, DOCK4,
ZNF277, LOC128031837, ENSG00000288640, TMEM168, TFEC, TES, ENSG00000279086, CAV2, ENSG00000275359, ENSG00000277583, ENSG00000273571, NDUFA5, ENSG00000289345, ASB15-AS1, SND1, ENSG00000240790, IMPDH1, ATP6V1F, FLNC-AS1, AC011005.4, UBE2H, ENSG00000244036, ZC3HC1, CEP41, CHCHD3,
RNU6-92P, ENSG00000290805, CNOT4, NUP205, TRIM24, UBN2, AC083880.1, PARP12, AGK, AGK-DT, FAM131B-AS2, ZYX, CUL1, AC005229.4, EZH2, ZNF425, RN7SL521P, ZNF862, ACTR3C, ZNF775, SLC4A2, FASTK, AGAP3, ENSG00000290095, ACTR3B,
ENSG00000289146, HTR5A, INSIG1, INSIG1-DT, RNF32, RNF32-DT, MNX1, ENSG00000243479, ENSG00000229365, CLN8-AS1, MCPH1, MCPH1-DT, LOC105379230, NEIL2, FDFT1, CTSB, DLC1, ZDHHC2, VPS37A, CNOT7, AP006248.6, CSGALNACT1, INTS10, ATP6V1B2, NUDT18,
AC105206.1, POLR3D, MIR320A, PDLIM2, ENSG00000248235, BIN3, EGR3, AC105046.2, TNFRSF10B-AS1, CHILL1, TNFRSF10A, TNFRSF10A-DT, R3HCC1, KCTD9, CDCA2, PPP2R2A, BNIP3L, SDAD1P1, DPYSL2, RNU6-1276P, EXTL3, INTS9, HMBOX1, SARAF, AC044849.1,
LEPROTL1, ENSG00000289334, POFUT3, PLPBP, RAB11FIP1, EIF4EBP1, NSD3, AC087623.2, TACC1, SFRP1, GOLGA7, KAT6A, ENSG00000289603, ENSG00000254131, RNF170, HOOK3, MIR4469, HGSNAT, ENSG00000253186, MCM4, PRKDC, UBE2V2, ENSG00000233858, PCMTD1, ENSG00000228801,
MRPL15, RNU6ATAC32P, CHCHD7, PLAG1, BPNT2, UBXN2B, ASPH, MIR4470, YTHDF3, ENSG00000270673, DNAJC5B, RRS1, RRS1-DT, ENSG00000285655, C8orf44, SGK3, MCMDC2, CPA6, TRAM1, LACTB2-AS1, MSC-AS1, STAU2-AS1, STAU2, ELOC, RNU6-1300P,
PEX2, ENSG00000288756, TPD52, MIR5708, CHMP4C, E2F5, ENSG00000260493, WWP1, WWP1-AS1, PARAIL, OSGIN2, DECR1, TRIQK, PDP1, MIR378D2HG, MIR378D2, VIRMA, VIRMA-DT, MTERF3, PTDSS1, MTDH, AP002982.2, LAPTM4B, POP1, RIDA,
OSR2, AC016877.3, COX6C, AC105328.1, RNF19A, SLEAR, ENSG00000202360, ZNF706, RRM2B, ENSG00000246263, KLF10, LOC101927245, ENSG00000289653, AZIN1, SLC25A32, DCAF13, LRP12, EIF3E, EBAG9, EBAG9UORF, LOC100420746, EIF3H, TAF2, AP005717.2, MTBP,
MRPL13, HAS2, DERL1, AC068228.3, RN7SKP155, ENSG00000253438, CYRIB, DNAAF11, LOC124900268, AC100807.2, TRAPPC9, CHRAC1, DENND3, ENSG00000254197, GLI4, ZNF696, ENSG00000272172, EEF1D, TIGD5, GFUS, SCRIB, PUF60, ENSG00000287222, GPAA1, WDR97,
MROH1, ADCK5, TONSL, RECQL4, LRRC14, ARHGAP39, ZNF517, ZNF7, COMMD5, ZNF250, C8orf33, KANK1, SMARCA2, AK3, AL353151.2, JAK2, RANBP6, UHRF2, AL354694.1, MPDZ, AL162386.2, TTC39B, SNAPC3, PSIP1, DENND4C,
RPS6, MTAP, ENSG00000264545, AL589642.2, DNAJA1, B4GALT1, B4GALT1-AS1, BAG1, AQP3, SUGT1P1, ENSG00000231991, UBAP2, RN7SKP114, ENSG00000288949, DCAF12, SIGMAR1, GALT, ENSG00000258728, DNAJB5, DNAJB5-DT, ENSG00000279489, PIGO, PIGO-AS1, UNC13B, CREB3,
TLN1, MIR6853, GBA2, RGP1, RNF38, MELK, AL512604.3, EBLN3P, ZCCHC7, LOC105376034, GRHPR, ENSG00000226055, ENSG00000255872, FRG1HP, PABIR1, SMC5, ENSG00000268364, KLF9, TRPM3, C9orf40, ENSG00000203321, NMRK1, OSTF1, VPS13A, QNG1,
HNRNPK, AGTPBP1, NAA35, DAPK1, SPIN1, NXNL2, LINC02843, NFIL3, IARS1, CENPP, IPPK, FAM120A, FAM120AOS, MIRLET7A1HG, AL133477.2, ZNF367, PRXL2C, ZNF782, AL590705.1, ENSG00000254483, SUGT1P4-STRA6LP, TDRD7, AL512590.3, XPA, TRMO,
AL499604.1, ANP32B, NANS, TRIM14, NR4A3, ERP44, INVS, TEX10, ALDOB, ENSG00000270982, SLC44A1, FKTN, FKTN-AS1, EPB41L4B, RN7SL430P, KIAA1958, ENSG00000230185, WDR31, RGS3, TMEM268, MEGF9, FBXW2, B3GALT9, PHF19, CNTRL,
PDCL, PSMB7, RPL35, ARPC5L, AL356309.2, TOR2A, CDK9, MIR3960, MIR2861, EEIG1, BBLN, CIZ1, LOC101929270, SET, ZER1, ENDOG, MIGA2, DOLPP1, AL592211.2, CRAT, PTPA, AL161785.2, IER5L, AL353803.4, NTMT1,
C9orf78, USP20, ENSG00000288956, FUBP3, ABL1, FIBCD1, AK8, SPACA9, SURF6, BRD3OS, TMEM250, NOTCH1, NALT1, MIR4674, AGPAT2, DIPK1B, SNHG7, RABL6, AJM1, PHPT1, ENSG00000288873, PTGDS, ENSG00000284341, NPDC1, MAN1B1,
MAN1B1-DT, NELFB, NRARP, EXD3, NOXA1, MRPL41, DPH7, ZMYND19, ARRDC1, ENSG00000283411, MT-TF, MT-RNR1, MT-ND1, MT-TL1, PPP2R3B, AL732314.6, CLTRN, ENSG00000285602, CA5BP1, CTPS2, SYAP1, PHKA2, ENSG00000286724, PDHA1, PHEX,
ZFX, ZFX-AS1, BCOR, AC092268.2, MAOA, ZNF674-AS1, ZNF674, ENSG00000288759, USP11, SYN1, WDR13, HDAC6, ENSG00000279155, OTUD5, TFE3, PPP1R3F, TSPYL2, KANTR, PHF8, AR, DGAT2L6, ZMYM3, NONO, XIST, PGK1,
CHM, TRMT2B, DRP2, BTK, RPL36A, RPL36A-HNRNPH2, AL035427.1, AL035427.2, CLDN2, PRPS1, AMMECR1, ALG13, NKAP, ENSG00000282933, UTP14A, AIFM1, AL139234.1, LINC02243, ARHGEF6, IDS, ENSG00000176289, AC244197.2, MAMLD1, HMGB3, VMA21,
AF274853.1, HCFC1, RPL10, AC245140.2, LAGE3, FUNDC2, MTND2P28, MTND1P23, MTCO3P12, MTATP8P1, MTATP6P1, LINC01409, ENSG00000291215, ENSG00000272438, LINC02593, NOC2L, ISG15, HES4, LOC100288175, ENSG00000217801, AL645608.8, SDF4, B3GALT6, UBE2J2, SCNN1D,
ACAP3, PUSL1, MXRA8, AURKAIP1, MRPL20, LINC01770, ATAD3B, FNDC10, ENSG00000286989, NADK, GNB1, TMEM52, AL590822.1, SKI, MORN1, RER1, PEX10, PANK4, ENSG00000238164, PRXL2B, ENSG00000289610, AL008733.1, WRAP73, GFOD3P, SMIM1,
AL365330.1, C1orf174, KCNAB2, NPHP4, RNF207, ENSG00000226944, GPR153, AL031848.2, ZBTB48, PHF13, VAMP3, TNFRSF9, ENSG00000289914, MIR34AHG, LNCTAM34A, H6PD, LINC02606, TMEM201, CLSTN1, ENSG00000280113, CTNNBIP1, LZIC, NMNAT1, AL357140.2, UBE4B,
PGD, SRM, UBIAD1, DISP3, RNU5E-4P, LINC02766, PRDM2, AL031293.1, ENSG00000237301, DDI2, PLEKHM2, ENSG00000224321, SPEN, SPEN-AS1, HSPB7, ENSG00000227959, ENSG00000291077, FBXO42, NECAP2, ENSG00000186301, CROCCP2, RNU1-5P, LOC107985101, LOC105376805, BX284668.6,
ENSG00000290122, SDHB, PADI4, ENSG00000290096, ARHGEF10L, MIR4695, ENSG00000158747, MICOS10, MICOS10-DT, ENSG00000270136, TMCO4, CAMK2N1, DDOST, HP1BP3, EIF4G3, AL031005.2, ECE1, ALPL, LINC02596, RAP1GAP, USP48, RPL21P29, LUZP1, ENSG00000289014, ASAP3,
ID3, LOC107984928, ELOA, LYPLA2, FUCA1, H3P1, MYOM3, GRHL3, LINC02800, STPG1, NIPAL3, RCAN3, RUNX3, MIR4425, SYF2, AL031432.4, ENSG00000284657, MTFR1L, AL020996.1, STMN1, MIR3917, PDIK1L, CNKSR1, CEP85, UBXN11,
CD52, HMGN2, ARID1A, ENSG00000290006, SFN, GPN2, GPATCH3, TRNP1, TENT5B, WDTC1, ENSG00000224311, ENSG00000231207, WASF2, LOC105376892, AL445490.1, IFI6, STX12, AL020997.2, THEMIS2, ENSG00000214812, DNAJC8, MED18, SNHG3, SNORA73A, TRNAU1AP,
SNORA44, ENSG00000229388, AL360012.1, RNU11, GMEB1, AL009181.1, AL357500.1, MECR, LAPTM5, LINC01778, SNRNP40, ZCCHC17, ENSG00000229167, TINAGL1, COL16A1, AL136115.1, AL445248.1, CCDC28B, LCK, MARCKSL1, AL109945.1, TSSK3, FAM229A, BSDC1, NHSL3,
HPCA, TMEM54, RNF19B, AZIN2, ENSG00000278997, ENSG00000279179, ENSG00000233246, ZSCAN20, ZMYM1, ZMYM4, TFAP2E, C1orf216, AL139286.2, MAP7D1, EVA1B, LSM10, AL596257.1, ZC3H12A, LITATS1, MEAF6, DNALI1, ENSG00000237749, AIRIM, EPHA10, YRDC,
C1orf122, MTF1, ENSG00000230955, SF3A3, FHL3, POU3F1, MIR3659HG, AKIRIN1, NDUFS5, RNA5SP44, HEYL, PPIE, TRIT1, CAP1, RLF, COL9A2, SMAP2, ZFP69, ZNF684, KCNQ4, RN7SL326P, LOC100128362, AL391730.2, SCMH1, HIVEP3,
ENSG00000287587, ZMYND12, PPCS, PPIH, YBX1, ENSG00000285728, ERMAP, SVBP, ZNF691, ZNF691-DT, ATP6V0CP4, EBNA1BP2, CFAP57, MIR6733, CDC20, CDC20-DT, ELOVL1, ENSG00000288772, MED8, ARTN, IPO13, ENSG00000288573, SLC6A9, ERI3, TMEM53,
ARMH1, RNU5F-1, SNORD46, PLK3, ENSG00000232369, UROD, HECTD3, LINC01144, MMACHC, CCDC163, GPBP1L1, TMEM69, EFCAB14-AS1, ENSG00000290081, TAL1, CMPK1, FOXD2, TRABD2B, SPATA6, FAF1, LINC01562, OSBPL9, TXNDC12, BTF3L4, ZFYVE9,
TUT4, ZYG11B, SCP2, CPT2, LRP8, ENSG00000225675, DMRTB1, NDC1, TCEANC2, TMEM59, MIR4781, PARS2, DHCR24, ENSG00000233203, AC096536.2, PCSK9, USP24, PLPP3, RPL23AP85, MYSM1, LINC02777, ENSG00000237352, AL592431.2, AC093424.1, FGGY,
HSD52, MIR4711, HOOK1, NFIA-AS2, ENSG00000270549, ATG4C, ROR1, AL445205.1, CACHD1, RAVER2, ENSG00000234784, AL357078.2, RNU6-1176P, AK4, SGIP1, DNAI4, MIER1, ENSG00000289394, SLC35D1, HNRNPCP9, DEPDC1, DEPDC1-AS1, LRRC40, AL353771.1, ANKRD13C,
ANKRD13C-DT, CTH, PTGER3, CRYZ, TYW3, RABGGTB, SNORD45C, MSH4, ZZZ3, USP33, MIGA1, RNA5SP21, FUBP1, DNAJB4, AC103591.3, ENSG00000213560, AL353651.1, SPATA1, GNG5, CTBS, ENSG00000284882, SSX2IP, MCOLN3, SYDE2, C1orf52,
BCL10, ENSG00000223653, DDAH1, AC092807.3, ZNHIT6, SH3GLB1, CLCA4-AS1, LOC105378831, LMO4, LRRC8C, LRRC8C-DT, ENSG00000271949, LRRC8D, ENSG00000272931, ENSG00000225446, LINC02609, ZNF644, CDC7, TGFBR3, H3P3, RN7SKP123, TMED5, CCDC18, DR1, ENSG00000223745,
FNBP1L, SLC44A3, ENSG00000235501, TLCD4, TLCD4-RWDD3, RWDD3, RWDD3-DT, ENSG00000288810, AGL, SLC71A1, ENSG00000288826, DBT, ENSG00000230287, CDC14A, AC099670.3, PRMT6, SLC25A24, AL359258.2, ENSG00000280186, HENMT1, AL160171.1, PRPF38B, ENSG00000290126, CFAP276, CELSR2,
MYBPHL, GSTM4, AL158847.1, AL160006.1, KCNA2, CD53, CEPT1, DRAM2, CHI3L2, ADORA3, INKA2, CTTNBP2NL, AL603832.1, ENSG00000261595, TAFA3, LRIG2, LRIG2-DT, MAGI3, DCLRE1B, AP4B1, HIPK1, HIPK1-AS1, OLFML3, BCAS2, CSDE1,
SIKE1, SLC22A15, LOC124904669, ATP1A1, AL390066.1, MIR320B1, LINC02868, TTF2, CD101-AS1, MAN1A2, WDR3, GDAP2, PHGDH, NOTCH2P1, AC239800.2, ENSG00000290121, RNVU1-31, GPHRA, NBPF25P, ANKRD35, ENSG00000244619, PEX11B, GNRHR2, LIX1L-AS1, RBM8A,
ENSG00000280778, AC243547.2, POLR3GL, ANKRD34A, TXNIP, RNVU1-6, ENSG00000233396, AC239799.2, NOTCH2NLA, LOC124904613, ENSG00000287978, LOC124904634, RNVU1-8, PRKAB2, ENSG00000180867, AC242426.2, FMO5, ACP6, GPHRB, RNVU1-7, RNVU1-3, RNVU1-27, ENSG00000206828, LINC00869, H3C13,
H2BC21, SF3B4, PLEKHO1, APH1A, C1orf54, RPRD2, ENSG00000203804, ENSG00000289457, GOLPH3L, CERS2, MINDY1, PRUNE1, C1orf56, SEMA6C, ENSG00000289288, TIPE2, AL391069.1, POGZ, TUFT1, AL365436.2, SNX27, RIIAD1, TDRKH, TDRKH-AS1, THEM4,
AL450992.1, S100A11, FLG-AS1, KPRP, SPRR2D, S100A3, S100A16, NPR1, INTS3, AL358472.3, RAB13, ENSG00000285641, RPS27, NUP210L, HAX1, ENSG00000278694, ATP8B2, ADAR, PYGO2, ENSG00000271380, CKS1B, FLAD1, ZBTB7B, GBA1, PKLR,
RUSC1, RUSC1-AS1, ASH1L-AS1, AL353807.2, ENSG00000203761, GON4L, KHDC4, ARHGEF2, UBQLN4, PMF1, PMF1-BGLAP, TMEM79, SMG5, AL139130.1, MIR9-1HG, MIR9-1, NAXE, GPATCH4, AL590666.4, SH2D2A, LRRC71, ETV3, AL138900.1, AIM2, SNHG28,
LOC124904434, ENSG00000290105, ENSG00000279430, PIGM, IGSF8, PEA15, NHLH1, USF1, ENSG00000289121, ENSG00000228917, PFDN2, NIT1, DEDD, UFC1, USP21, AL590714.1, PPOX, ENSG00000290115, TOMM40L, MIR5187, SDHC, AL831711.1, FCGR2A, HSPA6, FCRLA,
UHMK1, RGS4, TMCO1, ENSG00000224358, LOC112268276, AL596087.3, CD247, CREG1, RCSD1, AL031733.2, SFT2D2, TBX19, BLZF1, NME7, CCDC181, KIFAP3, GORAB, GORAB-AS1, FMO4, AL022310.1, ANKRD45, ENSG00000285777, KLHL20, RABGAP1L, RABGAP1L-DT,
ENSG00000231378, RNU6-307P, KIAA0040, RASAL2, RASAL2-AS1, AL137796.1, RALGPS2, ENSG00000273062, ENSG00000289432, AXDND1, ENSG00000227141, TOR1AIP2, LHX4, OVAAL, RGS16, NPL, DHX9, ENSG00000287808, ENSG00000226570, COLGALT2, SWT1, TRMT1L, GS1-204I12.4, PLA2G4A, RGS18,
AL357793.1, ENSG00000228167, DENND1B, C1orf53, LOC124900414, ASCL5, AC103925.1, TNNT2, PHLDA3, CSRP1, CSRP1-AS1, NAV1, ENSG00000235121, SHISA4, TIMM17A, RNPEP, ELF3, GPR37L1, ARL8A, PTPN7, LGR6, UBE2T, RNU6-89P, KDM5B, ENSG00000228288,
AC098934.4, ENSG00000231547, PPFIA4, ENSG00000288925, BTG2, BTG2-DT, ATP2B4, SOX13, AL592146.2, ETNK2, GOLT1A, ENSG00000226330, PPP1R15B, ENSG00000288934, NFASC, DSTYK, LEMD1-DT, BLACAT1, NUCKS1, RAB29, AC119673.1, SLC26A9, AL713965.1, RASSF5, DYRK3,
DYRK3-AS1, MAPKAPK2, IL20, C1orf116, CD46, ENSG00000203709, ENSG00000289071, G0S2, C1orf74, IRF6, ENSG00000289700, UTP25, HHAT, KCNH1, LINC00467, ENSG00000287033, ENSG00000288738, NEK2-DT, DTL, INTS7, MIR3122, AL606468.1, PPP2R5A, PACC1, NENF,
LOC105372906, SMYD2, KCTD3, TGFB2, ENSG00000232480, EPRS1, BPNT1, IARS2, RAB3GAP2, C1orf115, MTARC2, LINC01352, AL445423.1, AL513314.2, LOC124904522, TP53BP2, ENSG00000288999, ENSG00000227621, FBXO28, NVL, CNIH4, ENSG00000286719, ENSG00000289962, LOC102723834, AC099066.1,
EPHX1, TMEM63A, MIR6741, H3-3A, ENSG00000272562, ACBD3, LIN9, ITPKB, LOC124904530, CDC42BPA, RPS18P3, ZNF678, SNAP47, LOC105373289, ARF1, GJC2, IBA57-DT, LOC124904535, LOC101927401, TRIM11-AS1, TRIM11, AL139288.1, RNF187, RNA5SP18, RAB4A,
RAB4A-AS1, CCSAP, AL160004.1, URB2, TAF5L, AGT, GNPAT, FSAF1, DISC1, RNU1-74P, AL360006.1, KCNK1, ENSG00000289305, LOC124900421, IRF2BP2, AL732292.2, TOMM20, ARID4B, GGPS1, AL139161.1, ENSG00000229291, EDARADD, AL359259.1, RYR2, FH,
OPN3, CHML, AL133390.1, MAP1LC3C, ENSG00000272865, PLD5, SDCCAG8, CEP170, ENSG00000224727, ENSG00000226766, LINC02774, ZBTB18, ENSG00000289055, CYCSP5, DESI2, KIF26B, ENSG00000227953, ZNF695, ZNF670-ZNF695, ZNF670, ENSG00000286747, LINC02897, ZNF496, ZNF496-DT, ENSG00000289728,
GCSAML, TRIM58, OR2T8, ENSG00000226191, ENSG00000289367, OR2T10, SH3BP5L, MIR3124, ZNF692, ZNF692-DT, PGBD2, ZMYND11, GTPBP4, AL359878.1, LINC00200, ENSG00000289597, PFKP-DT, AL513303.1, AKR1C1, U8, LOC124900291, AKR1C4, UCN3, TUBAL3, ENSG00000242147,
TASOR2, GDI2, AL596094.1, FBH1, ANKRD16, ENSG00000278982, ENSG00000289239, ENSG00000289920, DHTKD1, SEC61A2, CAMK1D, ENSG00000289395, OPTN, CCDC3, ENSG00000289266, PHYH, ENSG00000235410, FAM107B, ACBD7, NMT2, MINDY3, RSU1, LOC105376435, TRDMT1, ST8SIA6-AS1
